Organism: Homo sapiens
Source: Harmonizome dataset Pathway Commons Protein-Protein Interactions
Set type: interacting protein
Association: protein-protein associations from low-throughput or high-throughput protein-protein interaction data
Measurement: association by data aggregation

Genes (14):
- UBC (ubiquitin C)
- TRIM47 (tripartite motif containing 47)
- HLA-B (major histocompatibility complex, class I, B)
- PPP1R12A (protein phosphatase 1 regulatory subunit 12A)
- UBD (ubiquitin like modifier D)
- MCC (MCC regulator of Wnt signaling pathway)
- SUMO2 (small ubiquitin like modifier 2)
- MYC (MYC proto-oncogene, bHLH transcription factor)
- PLOD2 (procollagen-lysine,2-oxoglutarate 5-dioxygenase 2)
- TAF1 (TATA-box binding protein associated factor 1)
- SIRT7 (sirtuin 7)
- MAX (MYC associated transcriptional regulator X)
- CDK2 (cyclin dependent kinase 2)
- HNF4A (hepatocyte nuclear factor 4 alpha)

Gene list: TPP2
tripeptidyl peptidase II. This gene encodes a mammalian peptidase that, at neutral pH, removes tripeptides from the N terminus of longer peptides. The protein has a specialized function that is essential for some MHC class I antigen presentation. The protein is a high molecular mass serine exopeptidase; the amino acid sequence surrounding the serine residue at the active site is similar to the peptidases of the subtilisin class rather than the trypsin class. [provided by RefSeq, Jul 2008] (NCBI Entrez Gene Database, 7174)
Link: http://www.ncbi.nlm.nih.gov/gene/7174
